None of the above problems diagnosed by doctor 6152 100
Homo sapiens, Enrichr library UK Biobank GWAS v1

Set type: genes mapped to variants associated with a trait
Resource: https://www.ukbiobank.ac.uk/tag/gwas/

Genes (168):
TSHZ3 PLXNC1 SNX27 STAT6 TMEM232 TCF7 ILDR1 RTEL1 SLC68A1 IL7R CSF2RB SLC7A10 RUNX1 IQGAP1 POLI TNFSF4 IL6R UBE2E2 LPP PRKCQ CD200R1L EMSY RORA FADS1 SF3B1
TRAF1 SURF6 PHF5A SLC15A2 PEX14 PLEKHO1 RPP21 ZNF365 SPSB1 BLTP1 DYNAP BATF3 BACH2 OVOL1 ZDHHC12 JAZF1 GSDMB GSDMA ACSL6 MYC TRIM40 ITPKB BCL11A RASGEF1A CD247
FLG TRIM27 SMARCE1 SH2B3 EYA2 ZNF217 C5 HLA-G CLEC16A SPATA32 HLA-B LMAN2 ABCB5 NDFIP1 MSX1 SHARPIN ALPK2 PRR5L STAT5B PPT2 IL31 GSAP KYNU ARHGAP27 TLR1
HFE COL11A2 COL15A1 ERBB3 UBAC2 CITED2 F5 SNX20 KLF5 NFATC2 SUFU NUDT12 IVL RAD51B FOXP3 FBXL20 D2HGDH IL2RA UQCC2 B3GALT5 CCL20 NFKB1 LINC02912 SMAD7 PSMB7
SLC27A3 TNFRSF8 NRROS RAD50 PTTG1 SLC16A7 IL2 TIAM2 RIC1 CDKL3 PIP5K1A INPP5D TMSB4X FKBPL TDRKH IL33 GATA3 PPP1R3F FOXO1 CARINH IL1B WDR36 CXCR5 BCL6 TNC
PRXL2B ANAPC1 TNFRSF11A ITGB8 RERE ASCL2 BEND3 IL4R LAYN MAP4K4 TESPA1 GLB1 AHI1 TRAF3 KLF2 ID2 PTPRK ZBTB10 HSPE1 CCDC66 TNFAIP3 TNFAIP8 SMAD4 PLCL1 FBXO45
SPPL3 PTGER4 HLA-DQB1 ITPKA KIF1B MANBA KLF12 DDR1 BCL3 MAST2 ZBTB38 OTULINL RPS26 FAM76B FCER1G RYBP PITPNM2 IL33R
